camk2b
Homo sapiens, Harmonizome dataset GeneRIF Biological Term Annotations

calcium/calmodulin-dependent protein kinase II beta. The product of this gene belongs to the serine/threonine protein kinase family and to the Ca(2+)/calmodulin-dependent protein kinase subfamily. Calcium signaling is crucial for several aspects of plasticity at glutamatergic synapses. In mammalian cells, the enzyme is composed of four different chains: alpha, beta, gamma, and delta. The product of this gene is a beta chain. It is possible that distinct isoforms of this chain have different cellular localizations and interact differently with calmodulin. Alternative splicing results in multiple transcript variants. [provided by RefSeq, May 2014] (NCBI Entrez Gene Database, 816)

Set type: biological term
Association: gene-biological term associations from literature-supported statements describing functions of genes
Measurement: association by literature curation

Genes (2):
- CAMK2B (calcium/calmodulin dependent protein kinase II beta)
- ARFGEF1 (ARF guanine nucleotide exchange factor 1)
